Organism: Saccharomyces cerevisiae S288C
Source: Gene Ontology annotations
Aspect: cellular component
Evidence codes: IBA biological aspect of ancestor; IDA direct assay; IEA electronic annotation; NAS non-traceable author statement

Genes annotated directly (7):
- SPC29 (Spc29p): located in, NAS PMID:15872084; IEA
- SPC110 (Spc110p): located in, NAS PMID:15872084; IDA PMID:8886974; IDA PMID:9215630
- CNM67 (Cnm67p): located in, NAS PMID:15872084
- SPC42 (Spc42p): located in, NAS PMID:15872084; IDA PMID:9215630
- NBP1 (Nbp1p): located in, IDA PMID:16436507
- CMD1 (calmodulin): is active in, IBA | located in, NAS PMID:15872084; IDA PMID:8601600; IDA PMID:8886974
- BBP1 (Bbp1p): located in, IDA PMID:10654940

Complexes and other annotated entities (2):
- Spindle pole body intermediate layer 2 complex: located in, NAS PMID:15872084
- Spindle pole body central plaque complex: located in, NAS PMID:15872084

GO term: central plaque of spindle pole body
One of three laminate structures that form the spindle pole body; the central plaque is embedded in the nuclear envelope.
Identifier: GO:0005823
Parent terms: is a cellular anatomical structure; part of spindle pole body
Child terms with annotated genes: central plaque of mitotic spindle pole body (1)
